# fatty acid elongase complex

Organism: Mus musculus
Source: Gene Ontology annotations
Aspect: cellular component
Evidence codes: IEA electronic annotation; ISO sequence orthology

A tetrameric complex of four different subunits which catalyzes the elongation of a fatty acid chain 2 carbon units at a time in the synthesis of very long chain fatty acids.

Genes annotated directly (2):
- Elovl6 (ELOVL fatty acid elongase 6): part of, IEA; ISO
- Hsd17b12 (hydroxysteroid (17-beta) dehydrogenase 12): part of, IEA; ISO

Identifier: GO:0009923
Parent terms: is a membrane protein complex; is a endoplasmic reticulum protein-containing complex; is a transferase complex; part of endoplasmic reticulum membrane
